trichotillomania
Homo sapiens, GenCC gene-disease validity submissions

Identifier: MONDO:0013189

Genes (1):
- SLITRK1 (SLIT and NTRK like family member 1): limited (unknown, Labcorp Genetics (formerly Invitae)) PMID:17003809 PMID:18794888
